# lansoprazole

Organism: Homo sapiens
Source: DSigDB
Evidence: ChEMBL activity

Targets (11):
- ALOX15 (arachidonate 15-lipoxygenase): Potency 25118.9 nM
- EHMT2 (euchromatic histone lysine methyltransferase 2): Potency 6701.6 nM; Potency 281.8 nM
- PHOSPHO1 (phosphoethanolamine/phosphocholine phosphatase 1): IC50 434.0 nM
- CYP3A4 (cytochrome P450 family 3 subfamily A member 4): AC50 15848.9 nM; Potency 15848.9 nM; Potency 25118.9 nM
- NPC1 (NPC intracellular cholesterol transporter 1): Potency 2818.4 nM
- CYP2C19 (cytochrome P450 family 2 subfamily C member 19): Potency 100.0 nM; AC50 100.0 nM; Potency 1258.9 nM
- CYP2D6 (cytochrome P450 family 2 subfamily D member 6 (gene/pseudogene)): Potency 31622.8 nM
- BAZ2B (bromodomain adjacent to zinc finger domain 2B): Potency 35481.3 nM
- MAPT (microtubule associated protein tau): Potency 15848.9 nM; Potency 28183.8 nM; Potency 19952.6 nM; Potency 25118.9 nM
- RAB9A (RAB9A, member RAS oncogene family): Potency 3981.1 nM
- KDM4E (lysine demethylase 4E): Potency 14125.4 nM
